NatC complex
Caenorhabditis elegans, Gene Ontology annotations

A conserved complex that catalyzes the transfer of an acetyl group to the N-terminal residue of a protein acceptor molecule that has a Met-Ile, Met-Leu, Met-Trp, or Met-Phe N-terminus. In Saccharomyces the complex includes Mak3p, Mak10p, and Mak31p.

Identifier: GO:0031417
Synonyms: N-terminal acetyltransferase C complex
Parent terms: is a N-terminal protein acetyltransferase complex
Aspect: cellular component
Evidence codes: IBA biological aspect of ancestor; IEA electronic annotation; ISS sequence or structural similarity

Genes annotated directly (3):
- natc-2 (N-terminal methionine N(alpha)-acetyltransferase NatC): part of, IBA; IEA; ISS PMID:25330323
- natc-1 (Protein MAK10 homolog): part of, IEA; IBA; ISS PMID:25330323
- natc-3 (Sm domain-containing protein): part of, IEA
